Leuconostoc pseudomesenteroides: curated Gene Ontology annotations
Source: UniProt-GOA
Evidence codes: ISS sequence or structural similarity

5'-3' RNA polymerase activity (molecular function, GO:0034062)
- rpoC (DNA-directed RNA polymerase subunit beta'): enables, ISS
